# PD138905

Organism: Homo sapiens
Source: Probes & Drugs

Targets (5):
- MURE: covalent
- CAVIN4 (caveolae associated protein 4): covalent
- MURB: covalent
- METAP1 (methionyl aminopeptidase 1): covalent
- MURD: covalent
